Ganglioside GT1b (d18:1/18:1(11Z))
Homo sapiens, Harmonizome dataset HMDB Metabolites of Enzymes

Link: http://www.hmdb.ca/metabolites/HMDB11981
Set type: metabolite
Association: protein-metabolite associations by manual literature curation
Measurement: association by literature curation

Genes (39):
- PIGS (phosphatidylinositol glycan anchor biosynthesis class S)
- GM2A (ganglioside GM2 activator)
- GPAA1 (glycosylphosphatidylinositol anchor attachment 1)
- NPC2 (NPC intracellular cholesterol transporter 2)
- PIGA (phosphatidylinositol glycan anchor biosynthesis class A)
- PIGM (phosphatidylinositol glycan anchor biosynthesis class M)
- PIGK (phosphatidylinositol glycan anchor biosynthesis class K)
- GBA2 (glucosylceramidase beta 2)
- LBP (lipopolysaccharide binding protein)
- GBGT1 (globoside alpha-1,3-N-acetylgalactosaminyltransferase 1 (FORS blood group))
- PIGX (phosphatidylinositol glycan anchor biosynthesis class X)
- PIGU (phosphatidylinositol glycan anchor biosynthesis class U)
- CD1D (CD1d molecule)
- PIGG (phosphatidylinositol glycan anchor biosynthesis class G (EMM blood group))
- GLTP (glycolipid transfer protein)
- PIGV (phosphatidylinositol glycan anchor biosynthesis class V)
- GLTPD2 (glycolipid transfer protein domain containing 2)
- PIGP (phosphatidylinositol glycan anchor biosynthesis class P)
- PIGF (phosphatidylinositol glycan anchor biosynthesis class F)
- PIGH (phosphatidylinositol glycan anchor biosynthesis class H)
- PIGL (phosphatidylinositol glycan anchor biosynthesis class L)
- PIGZ (phosphatidylinositol glycan anchor biosynthesis class Z (Gwada blood group))
- PIGW (phosphatidylinositol glycan anchor biosynthesis class W)
- PIGN (phosphatidylinositol glycan anchor biosynthesis class N)
- PLEKHA8P1 (pleckstrin homology domain containing A8 pseudogene 1)
- PIGB (phosphatidylinositol glycan anchor biosynthesis class B)
- B3GNT5 (UDP-GlcNAc:betaGal beta-1,3-N-acetylglucosaminyltransferase 5)
- PIGT (phosphatidylinositol glycan anchor biosynthesis class T)
- CPTP (ceramide-1-phosphate transfer protein)
- CD1E (CD1e molecule)
- CD1C (CD1c molecule)
- PIGO (phosphatidylinositol glycan anchor biosynthesis class O)
- PIGY (phosphatidylinositol glycan anchor biosynthesis class Y)
- CD1A (CD1a molecule)
- PIGQ (phosphatidylinositol glycan anchor biosynthesis class Q)
- PIGC (phosphatidylinositol glycan anchor biosynthesis class C)
- CD1B (CD1b molecule)
- PLEKHA8 (pleckstrin homology domain containing A8)
- B3GALT5 (beta-1,3-galactosyltransferase 5)
